Organism: Rattus norvegicus
Source: Rat Genome Database disease ontology annotations
Evidence codes: ISO sequence orthology; ISS sequence or structural similarity

Genes annotated directly (1):
- Ppil1 (peptidylprolyl isomerase like 1): ISO from OMIM; ISO from ClinVar PMID:24033266; ISS from MouseDO

Disease: pontocerebellar hypoplasia type 14
A pontocerebellar hypoplasia characterized by congenital onset of progressive microcephaly, poor or absent psychomotor development, and severely impaired intellectual development that has material basis in homozygous or compound heterozygous mutation in the PPIL1 gene on chromosome 6p21.2.
Identifier: DOID:0112325
Synonyms: PCH14
Parent terms: is a autosomal recessive disease; is a pontocerebellar hypoplasia
